# ZNF891 (zinc finger protein 891)

Organism: Homo sapiens
Source: ChEA3 tissue library, lymphatic
Content: genes co-expressed with the factor in samples of this tissue

Co-expressed genes (300):
GUSBP2 BCLAF3 ZNF383 ZNF765 RP11-58E21.1 ZC3H6 C2orf92 GANC HLA-L ERCC4 CROCCP3 ZNF605 SUZ12P1 ZNF19 LINC01347 GTF2IP12 RP11-252A24.2 RP3-449O17.1 DET1 JRK ZNF154 ZNF345 LASP1NB PKD2L2 WHAMMP3
TMEM191C ZNF785 CCDC200 ALG14 TIMM23B RP11-574K11.31 ZNF286B KIF27 EIF4ENIF1 SLC71A3P SPDYE6 TPTEP1 ACYP2 FBXO24 ARHGEF38 LRRC8B SRP54-AS1 DNAL1 ZNF611 PDPK1 IFT38 R3HDM2 ZC3H12B SUGT1P2 AC005154.7
RIC1 DMAC2L TAF1 HMBOX1 ZC3H10 PARGP1 FOXN3 FDPSP7 NKAPP1 RP11-291L22.9 CCDC180 RP11-504P24.3 SPECC1L-ADORA2A DLEU1 AC093642.5 AC008132.13 KIAA2012 POLR1HASP KNOP1 USP49 ZNF596 RP11-1023L17.1 ZNF529 GTF2IP7 CH17-472G23.2
FER1L5 TRMT44 TPTE2P2 SMIM8 PIGBOS1 RP11-43F13.1 TRIM17 RP1-283E3.4 KCNJ13 CEP164P1 CHRNB2 HAUS5 ZNF969P ZNF550 ROCK1 CSNK1G1 ZNF718 LIMD1 BRI3BP SCAND2P PUS7L ANKRD20A5P ZNF519 PDP2 TMEM161B
DUSP19 TAC4 MRPS31P5 UBE2Q2P1 RP11-1277A3.2 MAPKAPK5 GNRHR NOS2P3 LRRC37BP1 RPL23AP87 CASP8AP2 RP11-10O17.1 SUGT1 BRD3OS MNT PIGL CCDC150P1 RP1-37E16.12 DCAF8L2 LINC00674 NBPF1 ZNF518A LINC00680 BPI RP11-106M3.2
RRN3P3 ARHGAP11B ZFP90 EMG1 RP11-345P4.6 RP11-128B16.5 WASHC2EP MLYCD SPDYE1 BMS1P1 BMS1P4 SUGT1P3 RP4-614O4.11 CHST12 NUDT3 DCP1A PDXDC2P SPDYE15 HCG22 ALG1L2 UBE2Q2P2 AC213203.1 SDHAP1 NBPF3 UBE2L4
RP11-177B4.1 PDPK2P TMF1 AC009120.3 RBBP4P2 FRG1HP ANKRD18CP RP11-515E23.1 TRGV1 RP11-100G15.12 TRGV2 AC007875.2 CD99P1 AF011889.5 RP11-505K9.4 DEFB109B RP11-458D21.5 CREB1 OGFOD2 RP11-6B6.3 MRLN RP11-402G3.5 RP11-343C2.7 TEX21P HSFY2
GPR79P ZNF470 STXBP4 CTD-2666L21.1 TMEM260 DNAJB13 THTPA ZNF761 PFN1P4 MATN1 STRIP1 RFX4 RP11-574E24.3 MRPL35P3 RP11-274B21.13 SLC25A51 RP11-274B21.2 CTD-3105H18.18 RP11-382B18.5 RP11-402G3.3 CCDC197 AC092835.2 CTD-2547E10.6 STPG4 AC005779.2
BMS1P2 OR7E126P TCTN2 TBC1D14 RP3-465N24.5 C16orf82 TPTE PFN1P8 RP11-84A14.6 PDZK1P1 RPL23AP34 TRPC5OS RNASE11 AC004381.8 RP11-206L10.8 CXorf51B RP11-123K3.4 RP11-33B1.1 H2BC1 TSSK1B RP5-937E21.8 CTD-2313N18.7 CST13P FAM238A XKR4
CTB-161M19.2 CPT2 AC130709.1 CTD-2311M21.2 GFOD3P RP11-15H20.8 RP11-885B4.2 IPO5P1 PPP1R2B VPS11 PARG ZNF839 NBPF5P FAM236A DUOX1 SCLY ENPP7P1 XX-FW81066F1.2 RP11-495P10.10 GS1-259H13.13 RP11-303G3.6 BMS1P7 RP1-172N19.1 TRIM72 RNY4P13
STK4 PFN1P3 ERVK3-1 TUBA3C BANP MRPS31P4 PGBD4P3 CATSPERZ AC016582.2 OR5BK1P RP11-690I21.3 AC010547.9 SLC25A24P1 AC096579.13 CHFR ARMH4 HCG27 AC010980.2 EFCAB11 RP3-511B24.5 LRRC7 RP11-141C7.2 GAN DEFB109D RPS21P4
TANGO6 LRRC37A HERC2P4 SMURF2P1 FUT4 CROCCP2 C10orf143 CCDC179 INCA1 SCIMP ANOS2P ZNF417 CDIPTOSP ZNF778 SCN3A NBPF12 PPP1R2 STARD5 RP11-145E5.5 RP11-646I6.3 RP11-353N4.5 RP11-401E9.3 PRPF18 HAPSTR1 RP11-111F5.5
